Organism: Homo sapiens
Source: Harmonizome dataset GO Biological Process Annotations 2023
Set type: biological process
Association: gene-biological process associations from curated gene annotations
Measurement: association by literature curation

Genes (19):
- ADCY7 (adenylate cyclase 7)
- FCGR2B (Fc gamma receptor IIb)
- IL4I1 (interleukin 4 induced 1)
- FADD (Fas associated via death domain)
- AHR (aryl hydrocarbon receptor)
- AKIRIN2 (akirin 2)
- TNFSF4 (TNF superfamily member 4)
- PYCARD (PYD and CARD domain containing)
- SASH3 (SAM and SH3 domain containing 3)
- IRF1 (interferon regulatory factor 1)
- SAMSN1 (SAM domain, SH3 domain and nuclear localization signals 1)
- TRIM27 (tripartite motif containing 27)
- SKAP1 (src kinase associated phosphoprotein 1)
- IL6ST (interleukin 6 cytokine family signal transducer)
- ALOX15 (arachidonate 15-lipoxygenase)
- IRF7 (interferon regulatory factor 7)
- RIPK3 (receptor interacting serine/threonine kinase 3)
- SIRT1 (sirtuin 1)
- EIF2AK4 (eukaryotic translation initiation factor 2 alpha kinase 4)

Set: regulation of adaptive immune response
Any process that modulates the frequency, rate, or extent of an adaptive immune response. (Gene Ontology, GO_0002819)
Link: http://amigo.geneontology.org/amigo/term/GO_0002819
